Transcription factor: ZNF317 (zinc finger protein 317)
Species: Homo sapiens
Database: ChEA3 tissue library, urinary
Content: genes co-expressed with the factor in samples of this tissue

Co-expressed genes (300):
ZNF473, ZBED4, GTF3C4, CRKL, SMIM13, POLR1B, GEMIN4, RBM12, NDC1, DCLRE1A, NKRF, TAF5L, ZNF749, PIP5K1A, BCOR, OCRL, NUP205, EXO1, NUP188, NCAPD2, HASPIN, SENP3-EIF4A1, LIN28B, SMG8, NUP50,
CAD, TMEM74, HROB, TTI1, DNAAF5, BYSL, BORA, XPO5, FBXO28, MCM2, USP1, NCAPD3, PRRT4, MCMBP, ORC1, LINC02693, CHAF1A, UBE2O, ZBTB39, DCLRE1B, TFDP1, ERCC6L, NOP2, JADE3, EFTUD2,
ZBTB33, PHF13, NOLC1, PRPF8, FEM1B, PREP, INCENP, NCAPH, TIMELESS, CNOT6, PLK1, BEND4, FIGNL1, KPNB1, SIX4, SNRNP200, DAXX, MSH6, CCNT1, PPP2R5D, TAF5, TWNK, CCDC28A-AS1, DNMT1, MDC1,
PLAGL2, CKAP5, ARHGAP19, DEPDC1, CCDC117, MAP6D1, CDK5R1, NAT10, RCC2, KHSRP, TSR1, DDIAS, MCM3, RAD54L, EDC3, INTS7, USP39, KCTD20, CKAP2, TOPBP1, SPEN, CCSAP, EIF3B, MCM4, DHX8,
KRTAP19-1, PABIR2, LHX2, IGF2BP1, DTL, NCAPG, CTPS1, ASB7, PTPN11, RCC1, MASTL, EIF4G1, MCM6, KIF4A, HIC2, NFYA, SLC7A1, CEP72, LARP1, CDC25A, TRIM28, MYBL2, SLAIN1, GTSE1, NOP56,
IL17D, ZNF416, THAP12, CDC7, XRCC6P1, LMNB1, SSRP1, CEP85, HEATR6, ZNF239, PLK4, FAM168B, EPOP, PRMT5, WDCP, ILF3, SLC35F1, SUPT16H, RBAK, SP9, TICRR, XRCC6, RFC5, RNF40, TACC3,
NCAPG2, DIS3, UHRF1, ZBTB12, PM20D2, ESPL1, KIF2C, RACGAP1, RP11-438J1.1, VARS1, AARS2, CDCA5, PPRC1, TTLL12, YTHDF1, RRM1, KDM5C, ELK1, CSE1L, BRD2, PARP1, STIL, BARHL2, ZNF887P, UBE3C,
CDT1, MCM7, HCFC1, POM121, TOP3A, ZNF689, POLR3A, ZNF507, EN2, RPA1, BUB1, NOL11, PIGW, TTK, TP73, NOC2L, LMNB2, FOXM1, PSMD3, WBP11, XPOT, DHX37, RADX, TCOF1, IARS1,
DHX34, PTBP1, HIRA, CDC23, ERCC3, UBR7, SRPK1, IPO4, WNT10B, ZNF304, DHFR, POU4F1, KIF11, XPO6, GEMIN5, ZNF398, DDX20, GCN1, ADNP2, ERI2, EEF2, DDX21, COIL, CHML, PRC1,
NKX2-5, SETD1A, HNRNPUL1, DHX30, KIFC1, UBE2S, CDC6, CDCA8, MARS1, ISL2, HMGXB4, ELP1, TRAF3, MYBBP1A, MTA2, POLD1, USP22, TOP2A, NKX3-2, RPS3, SF3A1, TCFL5, SRP68, STIP1, ABCE1,
KPNA2, MIEF1, TARS2, GTF3C1, TXLNG, RIMS4, CCNJ, XRCC3, E2F1, PRDM13, TARS1, KIF20A, TTLL4, TUBG1, TMEM170B, SAE1, GLO1, NEMP1, BLM, MTMR1, KLHL11, SYCE2, SCML2, CBX2, WDR5,
ELOVL4, NPTX1, NT5DC2, BRME1, DCP2, MED1, GBX1, MCIDAS, TRIP13, EXOSC10, GID8, KDM1A, ZNF324, SENP3, PABPC4, E2F7, GXYLT1, RPL15P3, JPH3, CTD-3138B18.4, HMGXB3, IPO7, FANCE, LLGL1, RAVER1
